Disease: familial apolipoprotein C-II deficiency
Species: Homo sapiens
Database: GenCC gene-disease validity submissions
Identifier: MONDO:0008810

Genes (1):
- APOC2 (apolipoprotein C2): strong (semidominant, Ambry Genetics); strong (autosomal recessive, Genomics England PanelApp); strong (autosomal recessive, Labcorp Genetics (formerly Invitae)) PMID:1569385 PMID:1971748; supportive (autosomal recessive, Orphanet) PMID:24589565; 2 more
